mitotic checkpoint complex
Sus scrofa, Gene Ontology annotations

A multiprotein complex that functions as a mitotic checkpoint inhibitor of the anaphase-promoting complex/cyclosome (APC/C). In budding yeast this complex consists of Mad2p, Mad3p, Bub3p and Cdc20p, and in mammalian cells it consists of MAD2, BUBR1, BUB3, and CDC20.

Identifier: GO:0033597
Synonyms: MCC
Parent terms: is a nuclear protein-containing complex
Aspect: cellular component
Evidence codes: IBA biological aspect of ancestor; IEA electronic annotation

Genes annotated directly (3):
- BUB1B (BUB1 mitotic checkpoint serine/threonine kinase B): part of, IEA
- BUB3 (BUB3 mitotic checkpoint protein): part of, IBA; IEA
- MAD2L1 (mitotic arrest deficient 2 like 1): part of, IEA
